Transcription factor: ZNF195 (zinc finger protein 195)
Species: Homo sapiens
Database: ChEA3 tissue library, breast
Content: genes co-expressed with the factor in samples of this tissue

Co-expressed genes (300):
CCNT2, SENP6, ATAD2B, ZNF518A, GEN1, PAXBP1, PTCD3, TSEN2, ZNF43, ZNF600, ZNF124, THADA, RANBP17, INO80D, DGKH, TYW5, MDM4, RIF1, ZNF84, FZD3, RP11-504P24.3, N4BP2L2, ZNF708, FBXW7, DMTF1,
ZNF280D, ZNF789, FBXO22, ZNF85, BBIP1, NBPF12, NAA25, ZNF292, CCDC14, ZBED5, ZNF621, DPY19L3, PTBP2, PTPN4, TSGA10, CARF, USP45, SETD4, DOP1A, CCDC66, NKTR, RGPD6, ZNF682, SHPRH, ZNF33B,
ZNF480, CTD-2554C21.2, MCM9, PAPOLG, KATNBL1, PLGLB1, DNAH14, ZBTB37, PRPF39, ZNF562, ATF7IP2, UBN2, ZNF254, TCERG1, SREK1, ZNF714, HSPBAP1, LRIG2, TIGD1, THOC1, INTS6, CEP295, CCSER1, MTPAP, CHD1,
ZNF551, ZNF564, RGPD5, SMC6, ZNG1A, KMT2C, ZNF765, USP15, CFAP44, CNOT2, LSM8, ITSN2, TMEM170A, DUXAP9, ZNF160, REV1, NR2C1, ZNF841, ABHD18, PEX1, MGA, TOGARAM1, ZNF443, AC136289.1, CLEC2D,
ZNF33A, TPM3P9, PUS7L, ZNF100, ZFP30, ANAPC4, ZNF451, KIF27, C2orf92, ZNF701, EP400P1, CLASP2, RBM39, ZNF761, ZFYVE16, ZNF37BP, ZRANB3, ZFP14, ZNF721, BAZ2B, CEP350, AHI1, CEP95, ZNF514, BMS1P4,
ZNF525, REV3L, MYSM1, ZNF440, ANKRD36, BRWD1, BCLAF1, AC159540.14, PRPF40A, TMEM161B, ZKSCAN1, ANKRD36C, PP2D1, ZNF121, RBM26, THAP6, NBPF9, ZNF430, CEP152, ZNF83, ARID2, U2SURP, ENOSF1, BAZ1A, ZNF140,
CEP83, SCAF11, MTERF1, VPS13A, DIP2A, BIRC6, ELF2, PGBD2, ZNF596, ZNF891, USP34, ZDHHC21, PHIP, KRABD5, TAS2R19, CATSPERB, ZNF616, RP11-705C15.2, ARID4B, RP11-437B10.1, PNISR, IFT38, TAMM41, RP11-33B1.1, BMS1P1,
NBPF19, NOL8, TRAF5, CASP8AP2, HLA-L, PTPN3, PUS10, MMS22L, RASGRP1, CCDC162P, PLEKHA5, ATP6V0A2, RO60, GABPB2, ZNF799, ZNF28, ALG13, RANBP2, NPIPB4, ANKLE2, USP32P2, PPP1R9A, C1GALT1P1, GK5, CPLANE1,
ZNF529, MSH5, TARBP1, ATXN7, SETD2, SH3YL1, RGPD8, OFD1, PRDM15, ZNF141, ZNF14, HELLS, ZNF250, ZNF260, B3GALT2, DTWD1, DNAJC2, NDUFAF5, ZNG1F, ANKRD49, AC073052.1, RP11-255H23.2, HACE1, RPAIN, NPHP3,
FRYL, ZNF277, TIA1, HSD17B7, MFSD8, ZNF267, CHD2, SMCHD1, SCAI, SMIM8, NAPG, ZNF790, ZC3H11A, USP37, ZNF93, ZNF566, SMAD2, ZNF845, IRGQ, SRSF11, ZBTB1, VMP1, ZBTB35, MAPKAPK5, REL,
CEP135, PRPF3, IL12RB1, CHRM5, GOLGA2P5, PEX13, AFG3L1P, TTC21B, AGO3, RBM48, OR8B1P, DDHD1, ZNF700, BCLAF3, SUGT1, MTO1, RALGAPA1, ODF2L, XRCC2, RELCH, B3GALNT2, DDX59, ZNF839, SNX29P2, NOPCHAP1,
POLR1HASP, EDRF1, EPC1, ZNF620, BTBD7, ZNF510, RP11-1023L17.1, TRMT13, RBM25, ODR4, ANKRD36B, ZNF619, TM2D3, SRSF12, HELZ, PTPN2, SANBR, ZNF253, CCDC186, RP11-325L12.5, BDP1, ZNF519, CPAP, RSRC2, RRN3P1
